retinal ganglion cell axon guidance
Danio rerio, FishEnrichr library Phenotype GeneRIF

Set type: genes linked to the term through PubMed papers that mention both

Genes (11):
alcama, alcamb, col4a5, col4a6, cxcl12a, cyfip2, fgf19, islr2, nrp1a, ptk2ab, top2b
